microRNA set: Sema4D in semaphorin signaling
Species: Homo sapiens
Database: miEAA, miRPathDB Reactome mature

microRNAs (17):
hsa-miR-124-3p, hsa-miR-133a-5p, hsa-miR-133b, hsa-miR-135a-5p, hsa-miR-138-5p, hsa-miR-139-5p, hsa-miR-144-5p, hsa-miR-146a-5p, hsa-miR-223-3p, hsa-miR-3127-5p, hsa-miR-3936, hsa-miR-4260, hsa-miR-4506, hsa-miR-5572, hsa-miR-6507-5p, hsa-miR-660-5p, hsa-miR-6778-5p
